abdominal 3 lateral trichoid sensillum lh1
Drosophila melanogaster, FlyBase phenotype annotations (phenotypic class, or the anatomical structure affected)

Any abdominal lateral trichoid sensillum lh1 (FBbt:00002839) that is part of some abdominal segment 3 (FBbt:00000024).

Identifier: FBbt:00002842
Synonyms: abdominal 3 lateral sensillum trichodeum lh1
Parent terms: is a abdominal lateral trichoid sensillum lh1; part of larval abdominal segment 3

Genes whose perturbation gives this phenotype (1):
- Nrg (Neuroglian): Nrg<l10> (heat sensitive) PMID:9058324
